GO term: phosphoenolpyruvate:phosphate antiporter activity
Species: Arabidopsis thaliana
Database: Gene Ontology annotations
Description: Enables the transfer of a solute or solutes from one side of a membrane to the other according to the reaction: phosphoenolpyruvate(out) + phosphate(in) = phosphoenolpyruvate(in) + phosphate(out).
Identifier: GO:0015121
Synonyms: phosphoenolpyruvate/phosphate translocator
Parent terms: is a organophosphate:phosphate antiporter activity; is a secondary active monocarboxylate transmembrane transporter activity; is a phosphoenolpyruvate transmembrane transporter activity
Aspect: molecular function
Evidence codes: IBA biological aspect of ancestor; IDA direct assay

Genes annotated directly (2):
- CUE1 (Glucose-6-phosphate/phosphate translocator-like protein): enables, IDA PMID:14617097; IBA
- PPT2 (phosphoenolpyruvate (pep)/phosphate translocator 2): enables, IDA PMID:14617097; IBA
